Factor: Rrp40 (Ribosomal RNA processing 40) (part 2 of 2)
Species: Drosophila melanogaster
Database: GTRD 18.06
Method: at least one ChIP-seq meta-cluster of the factor in the promoter, -1000 to +100 bp from the transcription start site

Bound genes, continued:
FBgn0285962, Fbl6, FBXO11, Fbxo42, Fdh, fdl, Fdx1, Fdx2, FeCH, Fem-1, Fen1, feo, FER, Fgop2, Fhos, Fib, Fibp, Fic, fidipidine, Fign, Fim, Fip1, fipi, Fis1, Fit1,
Fit2, Fitm, Fkbp12, Fkbp39, Fkbp59, fl(2)d, Flacc, Flad1, FLASH, flfl, fliI, fln, Flo2, flr, flw, Fmr1, fmt, Fnta, Fntb, foi, for, form3, FoxK, Fpps, fra,
fray, frc, frj, Frl, frtz, fry, fs(1)h, fs(1)K10, fs(1)N, fs(1)Yb, Fs(2)Ket, fs(2)ltoPP43, fsd, Fsn, ftz-f1, fu, FucT6, FucTB, Fur1, fwd, fwe, fy, fz3, fz4, fzr,
fzy, g, G9a, GAA1, GABPI, galectin, Galk, galla-1, galla-2, Galphai, Galphao, Galphaq, Galphas, gammaCOP, gammaSnap1, gammaTub23C, gammaTub37C, GAPcenA, Gapdh1, Gapvd1, Gar1, garz, Gas41, GatA, GATAd,
GatB, GatC, gb, gbb, Gbeta13F, Gbeta5, Gbeta76C, GC1, GCC185, GCC88, GckIII, gcl, Gclc, Gclm, Gcn2, Gcn5, GCS1, GCS2alpha, GCS2beta, Gdap1, Gdap2, Gdh, Gdi, gdl, Ge-1,
gek, Gem2, geminin, Gen, Gfat2, gfzf, Gga, Ggamma1, Ggt-1, ghi, gig, GILT1, Gint3, Girdin, Git, Gk1, Gk2, GLaz, GlcAT-I, GlcAT-S, GlcT, Gle1, glec, Glg1, Gli,
GlnRS, glo, Glo1, Glos, glu, GluProRS, Glyat, Glyp, GlyRS, Glys, GM130, Gmap, GMF, Gmppb, GNBP3, Gnf1, Gnpat, gny, goe, Golgin104, Golgin245, Golgin84, Golgin97, Gorab, Gos28,
Got1, Got2, Gp150, Gp210, Gp93, Gpat4, Gpdh1, Gpdh3, GPHR, Gpo1, gpp, Gprk1, Gprk2, Gr63a, Graf, GramD1B, Grasp65, grau, Grip71, Grip75, Grip84, Grip91, grnd, gro, grp,
Grp170, grsm, Grx5, Gs1l, GstE13, GstE14, GstO1, GstO2, GstT1, GstT2, GstZ1, Gtpx, gudu, Gug, gukh, gus, gw, gwl, GXIVsPLA2, Gyc76C, Gyf, gzl, H, Hacd1, Hacd2,
Hacl, Hakai, hang, Hap40, Hat1, hay, HBS1, Hcf, Hcs, hd, HDAC1, HDAC3, HDAC4, HDAC6, hdm, HEATR2, hebe, Hecw, heix, Hel25E, Hel89B, Helz, Hem, HemK1, HemK2,
Hen1, hep, heph, her, HERC2, Herc4, Herp, Hers, Hexim, hfp, Hgsnat, Hibch, Hil, Hinfp, HINT1, HIP, HIP-R, Hip1, HipHop, Hipk, HIPP1, Hira, His1:CG33807, His2Av, His3.3A,
His3.3B, His4:CG33907, His4r, HisCl1, HisRS, hiw, HLH4C, Hmbs, Hmg-2, Hmgcr, Hmgs, Hmr, Hmt-1, Hmt4-20, Hmu, Hnf4, hng1, hng2, HnRNP-K, Ho, hob, hoe1, homer, hook, hop,
Hou, how, HP1b, HP1c, HP1D3csd, HP4, HP5, Hpf1, Hph, hpo, hppy, Hpr1, hpRNA:CR18854, HPS1, HPS4, Hr39, Hr78, Hr96, Hrb27C, Hrb87F, Hrb98DE, Hrd3, hrg, hrm, Hrs,
Hs2st, Hs6st, Hsc70-3, Hsc70-4, Hsc70-5, Hsepi, Hsf, Hsp110, Hsp23, Hsp60A, Hsp68, Hsp83, HSPBAP1, HSPC300, htk, HtrA2, hts, htt, Hus1-like, HUWE1, Hyccin, hyd, Hydr1, Hydr2, Hyls1,
hyx, hzg, I-2, Ibf1, Ibf2, ICA69, Ice1, Ice2, icln, Icmt, ics, ida, idc, Ide, Idh, Idh3a, Idh3b, Idh3g, Idi, if, ifc, Ifrd1, IFT43, IFT52, ihog,
IKKbeta, IKKepsilon, IleRS, Ilk, imd, Impbeta11, inaE, inc, Incenp, indra, Indy, Ing3, Ing5, Ino80, INPP5E, InR, IntS1, IntS10, IntS11, IntS12, IntS14, IntS3, IntS4, IntS6, IntS8,
Invadolysin, Ip259, IPIP, Ipk1, Ipk2, iPLA2-VIA, Ipo9, Ipp, Ir31a, Ir60b, Ir60e, Irbp, Irbp18, Irc, Ire1, Irp-1A, Irp-1B, Iru, IscU, Isha, Ist1, Iswi, ItgaPS5, Itgbn, Itpr,
ix, jagn, janA, janB, jar, Jarid2, Jasper, jb, JhI-21, jigr1, JIL-1, jim, jing, JMJD4, JMJD6, JMJD7, Jon25Bi, Jon65Ai, Josd, jp, Jra, JTBR, jub, jumu, Jupiter,
jvl, Jwa, Kah, Kap-alpha1, Kap-alpha3, Kap3, Karybeta3, Kat60, kat80, Kaz, kcc, Kcmf1, KdelR, Kdm2, Kdm3, Kdm4A, Kdm4B, Kdm5, kdn, Kdsr, Keap1, Kebab, kel, ken, kermit,
key, Khc, Khc-73, kibra, kin17, kipf, kis, klar, Klc, KLHL18, Klp10A, Klp31E, Klp3A, Klp64D, Klp67A, Klp68D, Klp98A, Kmn1, Kmn2, ko, koi, Kots, Kpc1, Kpc2, Kr-h2,
kra, kraken, kri, krimp, Krn, KrT95D, krz, ksh, ksr, kst, kto, Ku80, kud, kug, kuk, Kul, kune, kuz, Kyat, kz, l(1)10Bb, l(1)G0004, l(1)G0020, l(1)G0289, l(1)G0320,
l(2)05287, l(2)05714, l(2)09851, l(2)10685, l(2)34Fd, l(2)37Bb, l(2)dtl, l(2)gd1, l(2)gl, l(2)k01209, l(2)k05819, l(2)k09022, l(2)k09848, l(2)k09913, l(2)k10201, l(2)k14505, l(2)SH0834, l(3)04053, l(3)05822, l(3)07882, l(3)72Dn, l(3)72Dp, l(3)73Ah, l(3)76BDm, l(3)87Df,
l(3)L1231, l(3)neo43, l(3)psg2, La, Lac, lace, Lam, Lamp1, Lamtor1, Lamtor2, Lamtor4, Lamtor5, LanA, LanB1, LanB2, lap, Lap1, Lar, lark, larp, Larp4B, Larp7, Las, Lasp, lbe,
lbk, LBR, Lcp9, Ldaf1, ldbr, lds, Leash, lectin-22C, lectin-24Db, lectin-33A, Lerp, Letm1, LeuRS, LeuRS-m, levy, lgs, Lhr, lic, lig, lili, lilli, LIMK1, lin, lin-52, Lint-1,
Lint-O, Liprin-alpha, Liprin-beta, Lipt1, Lipt2, Lis-1, Lk6, Lkb1, lmgA, lmgB, Lmpt, lncRNA:CR30055, lncRNA:CR32027, lncRNA:CR32218, lncRNA:CR32368, lncRNA:CR32582, lncRNA:CR33942, lncRNA:CR33963, lncRNA:CR41257, lncRNA:CR42549, lncRNA:CR42646, lncRNA:CR42657, lncRNA:CR42861, lncRNA:CR42862, lncRNA:CR43130,
lncRNA:CR43132, lncRNA:CR43242, lncRNA:CR43256, lncRNA:CR43496, lncRNA:CR43656, lncRNA:CR43685, lncRNA:CR43686, lncRNA:CR43808, lncRNA:CR43830, lncRNA:CR43918, lncRNA:CR43958, lncRNA:CR43995, lncRNA:CR44068, lncRNA:CR44078, lncRNA:CR44092, lncRNA:CR44103, lncRNA:CR44127, lncRNA:CR44172, lncRNA:CR44209, lncRNA:CR44218, lncRNA:CR44285, lncRNA:CR44294, lncRNA:CR44299, lncRNA:CR44316, lncRNA:CR44392,
lncRNA:CR44417, lncRNA:CR44440, lncRNA:CR44441, lncRNA:CR44444, lncRNA:CR44458, lncRNA:CR44463, lncRNA:CR44517, lncRNA:CR44518, lncRNA:CR44536, lncRNA:CR44556, lncRNA:CR44589, lncRNA:CR44662, lncRNA:CR44712, lncRNA:CR44759, lncRNA:CR44762, lncRNA:CR44763, lncRNA:CR44784, lncRNA:CR44814, lncRNA:CR44826, lncRNA:CR44831, lncRNA:CR44895, lncRNA:CR44966, lncRNA:CR44986, lncRNA:CR44994, lncRNA:CR45168,
lncRNA:CR45181, lncRNA:CR45187, lncRNA:CR45212, lncRNA:CR45215, lncRNA:CR45221, lncRNA:CR45298, lncRNA:CR45321, lncRNA:CR45433, lncRNA:CR45444, lncRNA:CR45463, lncRNA:CR45471, lncRNA:CR45472, lncRNA:CR45474, lncRNA:CR45475, lncRNA:CR45478, lncRNA:CR45618, lncRNA:CR45632, lncRNA:CR45660, lncRNA:CR45670, lncRNA:CR45717, lncRNA:CR45790, lncRNA:CR45914, lncRNA:CR45939, lncRNA:CR45973, lncRNA:CR46085,
lncRNA:CR46119, lncRNA:CR46204, lncRNA:CR46257, lncRNA:CR46258, lncRNA:Hsromega, lncRNA:roX2, Lnk, Lnpk, loaf, loco, lok, lolal, Lon, loqs, lost, LPCAT, Lpin, Lpt, lqf, lqfR, Lrch, LRP1, Lrp4, LRR, Lrr47,
Lrrk, Lsd-1, LSm-4, LSm1, Lsm10, Lsm12a, LSm3, LSm7, Lst8, Ltn1, LTV1, lute, lva, lwr, LysRS, Lztr1, m-cup, M1BP, M6, M7BP, Mad1, mad2, Madm, maf-S, Maf1,
MAGE, Magi, mago, magu, mahe, mahj, mam, MAN1, Manf, Map205, Map60, MAPk-Ak2, Mapmodulin, Marcal1, Marf, Marf1, mars, mask, Mat1, mats, Mau2, Max, mbc, MBD-like, MBD-R2,
mbf1, mbo, Mbs, mbt, Mccc1, Mccc2, Mcm10, Mcm2, Mcm3, Mcm5, Mcm6, Mcm7, Mco4, MCPH1, Mcr, MCTS1, MCU, Mdh1, Mdh2, mdlc, me31B, MED1, MED10, MED11, MED14,
MED15, MED16, MED17, MED19, MED20, MED21, MED22, MED24, MED25, MED26, MED27, MED28, MED31, MED4, MED6, MED7, MED8, MED9, Mef2, mEFG1, mEFTs, mEFTu1, Megf8, mei-217, mei-218,
mei-38, mei-41, mei-9, mei-P22, mei-P26, mei-S332, mei-W68, Meics, meigo, Mekk1, Meltrin, Membrin, Men-b, MEP-1, Mesh1, MESK2, MESR4, MESR6, Met, MetRS, Mettl14, Mettl2, Mettl3, Mettl4, Mettl5,
Mfap1, Mfe2, mfrn, MFS10, MFS15, MFS16, MFS17, MFS3, Mgat1, Mgat2, Mgat3, Mgat4a, mge, mgr, Mgtor, mh, Mhcl, mi, Mi-2, mia, mib1, mib2, Mic26-27, Mical, MICAL-like,
mIF2, mIF3, Miga, milt, mim, mio, mip120, mip130, mip40, mir-1008, mir-11182, mir-2496, mir-2501, mir-303, mir-308, mir-318, mir-34, mir-3641, mir-3643, mir-3645, mir-4910, mir-4911, mir-4912, mir-4918, mir-4942,
mir-4949, mir-4957, mir-4974, mir-4980, mir-9380, mir-9384, mir-966, mir-982, mir-994, mir-995, Miro, Mis12, Mitf, Mitofilin, mkg-p, Mkk4, Mkp, MKP-4, Mlc-c, mld, mldr, mle, Mlf, MME1, Mms19,
mms4, mmy, Mnat9, mnb, MnM, Mnn1, Mnt, Mo25, Mob2, Mob4, Moca-cyp, Mocs1, Mocs2A, Mocs2B, mod, mod(mdg4), modSP, Moe, mof, moi, mon2, Mondo, moody, mop, mor,
mora, morgue, Mov10, MP1, Mpc1, Mpcp2, Mpp6, Mppe, Mps1, mr, mre11, mRF1, MRG15, MrgBP, Mrgn1, mri, mrj, Mrm2, mrn, mRNA-cap, MRP, mRpL1, mRpL10, mRpL11, mRpL12,
mRpL13, mRpL14, mRpL15, mRpL16, mRpL17, mRpL18, mRpL19, mRpL2, mRpL20, mRpL21, mRpL22, mRpL23, mRpL27, mRpL3, mRpL30, mRpL32, mRpL33, mRpL34, mRpL35, mRpL36, mRpL37, mRpL39, mRpL4, mRpL40, mRpL41,
mRpL42, mRpL44, mRpL45, mRpL47, mRpL48, mRpL49, mRpL50, mRpL52, mRpL53, mRpL54, mRpL9, mRpS10, mRpS11, mRpS14, mRpS16, mRpS17, mRpS18A, mRpS18C, mRpS21, mRpS22, mRpS23, mRpS26, mRpS28, mRpS29, mRpS30,
mRpS31, mRpS33, mRpS34, mRpS35, mRpS6, mRpS9, mRRF2, Mrtf, mrva, msb1l, MSBP, msd1, Msh6, msk, msl-1, msl-2, msl-3, msn, Msp300, msps, Mst36Fa, Mst85C, Mt2, MTA1-like, Mtap,
Mtch, mtd, mtDNA-helicase, mTerf3, mTerf5, MTF-1, mtgo, mth, mthl1, mthl14, mthl15, mthl2, mthl7, Mtl, mtm, Mtmr6, MtnA, mTor, Mtp, Mtpalpha, Mtpbeta, Mtr4, mts, mtSSB, mTTF,
mtTFB2, mu2, mub, muc, mud, Mul1, mura, mus101, mus201, mus301, mus304, mus312, mus81, mute, Muted, Mvb12, Mvd, Mvk, Mvl, mxc, mxt, Myb, Mybbp1A, myd, Myd88,
myo, Myo31DF, Myo61F, Myo95E, MYPT-75D, mys, Myt1, N, Naa15-16, Naa20A, Naa30A, Naa35, Naa40, Naa60, Naa80, Nab2, Nacalpha, nAChRbeta3, NaCP60E, Nadk1a, Nadk1b, Nadk2, Nadsyn, Nagk, nahoda,
Nak, nanos, NANS, Nap1, NaPi-III, Nasp, NAT1, Naus, Naxd, Naxe, Nbr, nbs, NC2alpha, NC2beta, Nca, ncd, nclb, ncm, Ncoa6, Nct, ND-13A, ND-13B, ND-15, ND-18, ND-19,
ND-20, ND-23, ND-30, ND-39, ND-49, ND-51, ND-75, ND-ACP, ND-AGGG, ND-ASHI, ND-B12, ND-B14.5A, ND-B14.5B, ND-B14.7, ND-B15, ND-B16.6, ND-B17, ND-B17.2, ND-B18, ND-B22, ND-B8, ND-MLRQ, ND-MNLL, ND-MWFE, ND-PDSW,
ND-SGDH, Ndc1, Ndc80, Ndf, Ndfip, NdufA3, NdufV3, neb, Neb-cGP, Nedd4, Nedd8, nej, Nelf-A, NELF-B, Nelf-E, Nemp, nemy, Neos, Nep1, Nep7, Nepl3, Nepl8, nero, nes, nesd,
neur, Nf-YA, Nf-YB, Nf-YC, Nf1, NFAT, Nhe1, Nhe3, NHP2, Nin, ninaG, NiPp1, Nipped-A, Nipped-B, Nipsnap, NitFhit, nito, NKAIN, Nle, Nlp, nmd, Nmda1, Nmdmc, nmdyn-D7, Nmnat,
nmo, Nmt, Nnf1a, Nnk, NO66, Noc2, Noc3, nocte, nod, noi, nom, Non1, Non2, Non3, nonA-l, nonC, Nop10, Nop17l, nop5, Nop56, Nop60B, nopo, Nopp140, norpA, not,
Not1, Not10, Not11, Not3, NP15.6, Npc1a, Npc2a, Npc2b, Npc2e, Nph, Npl4, Nprl3, Nrg, nrv2, Nrx-1, Nrx-IV, Ns1, Ns2, Ns3, Ns4, NSD, Nse1, Nse4, Nsf2, nsl1,
nSMase, nst, Nt5a, Ntan1, ntc, Ntf-2, Ntf-2r, Nthl1, Ntmt, NTPase, NtR, Nuak, Nubp2, NUCB1, nudC, nudE, nuf, Nuf2, Nufip, Nulp1, Nup107, Nup133, Nup153, Nup154, Nup160,
Nup188, Nup205, Nup214, Nup35, Nup358, Nup37, Nup43, Nup44A, Nup50, Nup54, Nup58, Nup62, Nup75, Nup93-1, Nup93-2, Nup98-96, Nurf-38, nwk, nxf2, Nxf3, Nxt1, O-fut2, oaf, Oatp30B, obe,
Obp47b, Obp93a, ocm, Ocrl, Oda, Odj, Oga, Ogdh, Ogg1, ohgt, okr, omd, Opbp, opm, or, Or67b, Or9a, Orai, orb, orb2, Orc2, Orc3, Orc4, Orc5, Orcokinin,
orion, ORMDL, Orp8, osa, Osbp, Oscillin, Oseg1, osi, OstDelta, Ostgamma, Ote, otu, ova, ox, OXA1L, oxt, oys, p, p115, p120ctn, p130CAS, p23, p24-1, P32, p38a,
p38b, p47, p53, P58IPK, P5CDh1, P5cr, P5cr-2, pAbp, Pabp2, pad, Paf-AHalpha, pain, Paip1, Paip2, Pak, Pak3, Pal1, pall, pan, PAN2, PAN3, Panx, papi, PAPLA1, Papss,
Papst2, par-1, par-6, Parg, Paris, park, Parp1, parvin, pasha, pasi1, pasi2, Pask, Past1, Pat1, Patj, Patr-1, Patronin, Patsas, pav, Pax, Pbgs, pbl, Pbp45, Pbp49, Pbp95,
Pc, Pcd, Pcf11, pch2, PCID2, Pcif1, pck, Pcl, pcm, Pcmt, PCNA, PCNA2, pcs, pcx, Pcyt1, PDCD-5, Pdcd4, Pde11, Pde9, pdgy, Pdhb, Pdk, Pdp, Pdrg1, pds5,
Pdss2, Pdxk, PDZ-GEF, pea, Pect, Pef, PEK, pelo, pen-2, peng, Pep, Pex1, Pex10, Pex11ab, Pex11c, Pex12, Pex13, Pex14, Pex16, Pex19, Pex2, Pex3, Pex5, Pex6, Pez,
Pfas, Pfdn1, Pfdn4, Pfdn5, Pfdn6, Pfk, Pfrx, Pgam5, Pgant1, Pgant3, Pgant35A, Pgant4, Pgant5, Pgant6, Pgant7, PGAP1, PGAP3, PGAP5, pgc, Pgd, Pgi, Pgk, Pgls, Pglym78, Pgm2a,
PGRP-LD, PGRP-LE, PGRP-LF, PGS1, Phae1, Phb1, Phb2, PheRS-m, Phf5a, Phf7, PhKgamma, Phm, phol, phr, phr6-4, Phs, phtf, PI31, Pi3K21B, Pi3K68D, Pi3K92E, Pi4KIIalpha, Pi4KIIIalpha, pic, PICK1,
pico, pie, Piezo, Pif1, Pif1A, Pif1B, PIG-B, PIG-C, PIG-F, PIG-G, PIG-H, PIG-K, PIG-L, PIG-M, PIG-N, PIG-O, PIG-P, PIG-Q, PIG-T, PIG-U, PIG-V, PIG-Wb, PIG-X, PIG-Z, pigeon,
pigs, Pih1D1, pim, Pink1, Pino, pins, pinta, PIP4K, pippin, pira, Pis, Pisd, pit, pita, Pits, Pitslre, piwi, pix, Pka-C1, Pka-C3, Pka-R1, Pka-R2, pkaap, Pkc98E, Pkn,
Plap, Plc21C, Pld3, Pldn, Plekhm1, PlexA, PlexB, Pli, pll, Plod, Plp, plu, plx, PMCA, Pmi, Pmm2, PMP34, Pms2, Pmvk, pn, Pngl, PNKP, Pnn, PNPase, pns,
pnut, PNUTS, Poc1, pod1, poe, Pof, PolA1, PolA2, PolD3, POLDIP2, PolE2, PolE4, PolG1, PolG2, PolH, PolI, polo, PolQ, Polr1A, Polr1B, Polr1C, Polr1D, Polr1E, Polr1F, Polr1H,
Polr2A, Polr2B, Polr2C, Polr2D, Polr2E, Polr2F, Polr2G, Polr2H, Polr2I, Polr2J, Polr2K, Polr2L, Polr2M, Polr3A, Polr3B, Polr3C, Polr3D, Polr3E, Polr3F, PolrMT, polybromo, PolZ1, PolZ2, Pomp, pon,
Pop1, Pop2, Pop4, Pop5, porin, POSH, Pp1-87B, Pp1alpha-96A, Pp2A-29B, Pp2B-14D, Pp2C1, Pp4-19C, Ppa, ppan, Ppat-Dpck, Ppcdc, Ppcs, Pph13, ppk29, ppl, PPO3, Ppox, PPP1R15, PPP4R2r, pps,
Ppt1, Ppt2, PpV, pr, prage, PRAS40, Prat, PrBP, prd1, pre-mod(mdg4)-AA, pre-mod(mdg4)-AB, pre-mod(mdg4)-AD, pre-mod(mdg4)-AE, pre-mod(mdg4)-B, pre-mod(mdg4)-C, pre-mod(mdg4)-E, pre-mod(mdg4)-G, pre-mod(mdg4)-H, pre-mod(mdg4)-I, pre-mod(mdg4)-J, pre-mod(mdg4)-K, pre-mod(mdg4)-L, pre-mod(mdg4)-N, pre-mod(mdg4)-O, pre-mod(mdg4)-P,
pre-mod(mdg4)-T, pre-mod(mdg4)-U, pre-mod(mdg4)-V, pre-mod(mdg4)-W, pre-mod(mdg4)-X, pre-mod(mdg4)-Y, pre-mod(mdg4)-Z, prel, Prestin, prg, Prim2, primo-1, PRL-1, prod, promL, Prosalpha2, Prosalpha3, Prosalpha4, Prosalpha5, Prosalpha6, Prosalpha7, Prosap, Prosbeta1, Prosbeta2, Prosbeta2R2,
Prosbeta3, Prosbeta5, Prosbeta6, Prosbeta7, Prp16, Prp19, Prp3, Prp31, Prp38, Prp39, Prp40, Prp4k, Prp5, Prp6, Prp8, Prps, Prtl99C, prtp, Prx2, Prx3, Prx4, Prx5, Prx6a, Psa, Psf1,
Psf2, Psf3, Psi, psidin, PSMG1, Psn, psq, pst, Pten, pths, Ptip, PTP-ER, Ptp10D, Ptp4E, Ptp52F, Ptp61F, Ptp69D, Ptp99A, Ptpa, Ptpmeg, PTPMT1, Ptth, Ptx1, puc, puf,
pug, pum, puml, Pur-alpha, Pus1, Pus10, Pus7, put, Pvr, px, pyd, pygo, PyK, Pym, Pyroxd1, pyx, pzg, QIL1, qin, qkr54B, qkr58E-1, qkr58E-2, qkr58E-3, qless, qm,
qtc, r, r-l, r2d2, Rab1, Rab10, Rab11, Rab14, Rab18, Rab2, Rab21, Rab23, Rab26, Rab27, Rab30, Rab32, Rab35, Rab39, Rab3GAP1, Rab4, Rab40, Rab5, Rab6, Rab7, Rab8,
Rabex-5, RabGGTa, RabGGTb, RabX1, RabX6, Rac1, Rack1, Rad1, Rad17, Rad23, rad50, Rad51D, Rad60, Rae1, Raf, RAF2, RagA-B, RagC-D, Rai1, Rala, RalGPS, Ran, Ranbp16, Ranbp21, RanBP3,
RanBPM, RanGAP, Rap1, Rap2l, raptor, ras, Ras64B, Ras85D, RasGAP1, raskol, rasp, Rassf, RASSF8, Rat1, Ravus, raw, rb, Rb97D, Rbbp5, Rbcn-3A, Rbcn-3B, Rbf, Rbf2, Rbfox1, Rbm13,
Rbp1, Rbp1-like, Rbpn-5, Rbsn-5, Rca1, Rcc1, Rcd-1, Rcd1, Rcd4, Rcd5, rdgA, rdgBbeta, rdx, rec, RecQ4, RecQ5, ReepA, ReepB, Reepl1, ref(2)P, Ref1, REG, Reg-5, Regnase-1, regucalcin,
Rel, Remo, rempA, Reps, rept, REPTOR, REPTOR-BP, retm, retn, RfC3, RfC38, RfC4, RFeSP, Rfk, Rfx, rg, Rga, Rgk1, rgr, Rh4, Rh5, Rhau, rhea, Rheb, rho-4,
rho-7, Rho1, RhoBTB, RhoGAP100F, RhoGAP15B, RhoGAP19D, RhoGAP54D, RhoGAP5A, RhoGAP68F, RhoGAP71E, RhoGAP92B, RhoGAP93B, RhoGAPp190, RhoGDI, RhoGEF2, RhoGEF3, RhoGEF4, RhoU, Rhp, Ric, ric8a, Rich, rictor, Rif1, rig,
Rilpl, Rim2, rin, Rint1, RIOK2, Rip11, Ripalpha, rl, Rlb1, Rlip, RluA-2, Rm62, Rme-8, RN-tre, RNASEK, RNaseX25, RNaseZ, Rnb, Rnf11, Rnf146, RNF220, rngo, rnh1, rno, Rnp4F,
RnpS1, RnrL, ro, robl, robls54B, robo1, Roc1a, Roc2, rod, Roe1, rogdi, roh, Rok, Root, Rop, roq, row, Rox8, RPA1, Rpe, Rpi, rpk, RpL10, RpL10Ab, RpL11,
RpL12, RpL13, RpL13A, RpL14, RpL15, RpL17, RpL18, RpL18A, RpL19, RpL21, RpL22, RpL23, RpL23A, RpL24, RpL24-like, RpL26, RpL27, RpL27A, RpL28, RpL29, RpL3, RpL30, RpL31, RpL32, RpL34a,
RpL34b, RpL35, RpL35A, RpL36, RpL36A, RpL37-1, RpL37A, RpL38, RpL39, RpL4, RpL40, RpL41, RpL5, RpL6, RpL7, RpL7-like, RpL7A, RpL8, RpL9, RpLP0, RpLP0-like, RpLP1, RpLP2, Rpn1, Rpn10,
Rpn11, Rpn12, Rpn13, Rpn2, Rpn3, Rpn5, Rpn6, Rpn7, Rpn8, Rpn9, Rpp14a, Rpp20, Rpp21, Rpp25, Rpp30, RpS10b, RpS11, RpS13, RpS14a, RpS14b, RpS15, RpS15Aa, RpS15Ab, RpS16, RpS17,
RpS18, RpS19a, RpS19b, RpS2, RpS20, RpS21, RpS23, RpS24, RpS25, RpS26, RpS27, RpS27A, RpS28a, RpS28b, RpS29, RpS3, RpS30, RpS3A, RpS4, RpS5a, RpS5b, RpS6, RpS7, RpS8, RpS9,
Rpt1, Rpt2, Rpt3, Rpt4, Rpt5, Rpt6, Rrp1, Rrp4, Rrp40, Rrp42, Rrp45, Rrp46, Rrp47, Rrp5, Rrp6, Rs1, Rsbp15, Rsf1, Rsph1, Rsph4a, rswl, Rtc1, RtcB, Rtel1, rtet,
Rtf1, RtGEF, Rtnl1, Rtnl2, rtv, Rubicon, rudhira, rumi, rump, rush, rut, rux, RYBP, RyR, S, S2P, S6k, S6kII, S6KL, SA1, Sac1, Saf-B, Saf6, Sam-S, SamDC,
Samtor, san, Sans, Sap-r, Sap130, Sap30, Sap47, Sar1, Sara, Sas-4, Sas-6, Sas10, sau, sax, Saysd1, sba, Sbat, Sbds, Sbf, sbm, sbr, Sc2, SC35, scaf6, SCaMC,
Scamp, SCAP, SCAR, scaRNA:MeU5-C46, scaRNA:MeU5-G38, scat, SCCRO, SCCRO3, SCCRO4, Sce, sced, scf, Scgalpha, Scgbeta, Schip1, schlank, Scm, scny, SCOT, Scox, ScpX, scra, scramb2, scrib, Scsalpha1,
ScsbetaA, ScsbetaG, scu, Sdc, SdhA, Sdhaf3, SdhB, SdhBL, SdhC, SdhD, sds22, sdt, sea, Sec10, Sec13, Sec15, Sec16, Sec20, Sec22, Sec23, Sec24AB, Sec24CD, Sec3, Sec31, Sec5,
Sec6, Sec61alpha, Sec61beta, Sec61gamma, Sec63, Sec71, Sec8, Secp43, SecS, sei, sel, SelG, SelR, SelT, Sem1, Sema1a, Sema1b, Sema2a, senju, sens-2, Septin1, Septin2, Septin4, Septin5, SERCA,
Serinc, SerRS, SerT, sesB, Set, Set1, Set2, Set8, Setd3, Setx, SF1, SF2, Sf3a1, Sf3b1, Sf3b2, Sf3b3, Sf3b6, sfl, Sfmbt, Sfp24F, Sfp26Ad, Sfxn1-3, Sfxn2, Sgf11, Sgf29,
sgg, sgl, sgll, Sgt, Sgt1, Sh3beta, SH3PX1, Shark, Shawn, Shc, shg, shi, Shmt, shop, shot, shrb, shtd, shu, shv, sicily, sick, side-VII, SIDL, sigmar, Sik3,
Sil1, sima, simj, Sin1, Sin3A, sina, sinu, sip1, sip2, sip3, Sirt1, Sirt2, Sirt4, Sirt7, Sirup, siz, Sk2, skd, Ski6, SKIP, Skp2, SkpA, SkpB, sktl, sky,
sl, Slbp, Sld5, sle, slgA, Slh, sli, Slik, slim, Slip1, SLIRP2, sll, Slmap, slmb, slmo, slo, Slu7, slv, slx1, smash, SmB, SMC1, SMC2, SMC3, SMC5,
SMC6, SmD1, SmD2, SmD3, SmE, SmF, smg, Smg5, Smg6, smid, Smn, smo, Smox, Sms, SMSr, Smug, Smurf, Smyd3, Smyd4-1, Smyd4-4, Smyd5, snama, Snap24, Snap29, Snapin,
sncRNA:204, sncRNA:641, sncRNA:649, sncRNA:CR43603, snf, SNF4Agamma, Snm1, sno, Snoo, snoRNA:229, snoRNA:291, snoRNA:2R:9445205, snoRNA:2R:9445410, snoRNA:Edc3-a, snoRNA:gcl-a, snoRNA:Irbp-a, snoRNA:M, snoRNA:Me18S-A1576, snoRNA:Me18S-A469, snoRNA:Me18S-C1096, snoRNA:Me18S-C1366, snoRNA:Me18S-C1831, snoRNA:Me18S-C419, snoRNA:Me18S-G1620, snoRNA:Me28S-A2113,
snoRNA:Me28S-A774b, snoRNA:Me28S-A982a, snoRNA:Me28S-C2645a, snoRNA:Me28S-C2645b, snoRNA:Me28S-C2645c, snoRNA:Me28S-C3227a, snoRNA:Me28S-C3227b, snoRNA:Me28S-G2173, snoRNA:Me28S-G3081a, snoRNA:Me28S-G3253, snoRNA:Me28S-G3255a, snoRNA:Me28S-G980, snoRNA:Me28S-U1848, snoRNA:Me28S-U2134a, snoRNA:Me28S-U2134b, snoRNA:Me28S-U3344a, snoRNA:Or-aca2, snoRNA:Or-aca5, snoRNA:Or-CD11a, snoRNA:Or-CD11b, snoRNA:Or-CD11c, snoRNA:Psi18S-1086, snoRNA:Psi18S-1275, snoRNA:Psi18S-1295, snoRNA:Psi18S-920,
snoRNA:Psi18S-996, snoRNA:Psi28S-1153, snoRNA:Psi28S-1175a, snoRNA:Psi28S-1232, snoRNA:Psi28S-2444, snoRNA:Psi28S-2626, snoRNA:Psi28S-2648, snoRNA:Psi28S-2949, snoRNA:Psi28S-3308, snoRNA:Psi28S-3327a, snoRNA:U14:30Ea, snoRNA:U49:66Da, Snp, Snr1, Snrk, snRNA:U5:35D, snRNA:U6:96Ac, snRNP-U1-70K, snRNP-U1-C, SNRPG, Snx1, Snx16, Snx17, Snx21, Snx27,
Snx3, Snx6, Socs16D, Socs36E, Sod1, Sod2, sofe, sol, solo, Son, sordd1, Sos, sowah, Sox102F, SoYb, sp3, spag, spas, Spase12, Spase22-23, Spase25, Spc105R, Spc25, spd-2, spdi,
SpdS, Spec2, spel1, spen, Spf30, Spf45, spg, Spg7, spi, spict, spin, spirit, Sply, Spn, spn-A, spn-B, spn-D, spn-E, Spn55B, Spn88Ea, Spn88Eb, SPoCk, spoon, Spp, SppL,
Spps, Spred, spri, Sps1, Sps2, Spt, Spt-I, Spt20, spt4, Spt5, Spt6, Spt7, Sptz, Spx, sqd, sqh, Sqor, squ, sra, Sras, Src42A, Src64B, SREBP, Srg3, srl,
Srlp, Srp14, Srp19, Srp54, Srp54k, Srp68, Srp72, Srp9, SrpRalpha, SrpRbeta, Srrm1, Srrm234, srw, Srx, Sry-alpha, Sry-beta, Sry-delta, Ssadh, Ssb-c31a, Ssdp, Sse, ssh, Ssl1, ssp, ssp2,
ssp3, SsRbeta, Ssrp, sstn, Ssu72, ssx, sta, Stam, Start1, stas, Stat92E, stau, stc, stck, ste24a, step, sti, stil, Stim, Sting, Stip1, stl, Stlk, stmA, Stoml2,
Strip, Strump, Stt3A, Stt3B, STUB1, sturkopf, stwl, stx, Su(dx), su(f), Su(fu), Su(H), su(Hw), Su(P), su(sable), Su(Tpl), Su(var)2-10, Su(var)2-HP2, Su(var)205, Su(var)3-3, Su(var)3-7, su(w[a]), Su(z)12, sub, subdued,
sug, Sulf1, Sumo, sun, superdeath, Sur-8, Surf1, Surf4, Surf6, sut1, Suv3, Svil, Svip, svr, sw, swa, SWIP, Swip-1, swm, sws, Sws1, Swt1, Sxl, Syb, syd,
Sym, Syn2, Synd, Syngr, Synj, Sys1, Syt14, Syx13, Syx16, Syx17, Syx18, Syx1A, Syx5, Syx6, Syx7, T3dh, T48, Tab2, tacc, Taf1, Taf10, Taf10b, Taf11, Taf12, Taf13,
TAF1B, TAF1C-like, Taf4, Taf5, Taf6, Taf7, Taf8, Taf9, tai, Tailor, Tak1, Taldo, tamo, Tango10, Tango11, Tango14, Tango2, Tango4, Tango5, Tango6, Tango9, tank, tant, Tao, Tap42,
tapas, Tapdelta, tara, Targ3, Task7, Tasp1, tay, Taz, Tbc1d15-17, Tbc1d22, TBC1D5, TBC1d7, Tbc1d8-9, Tbca, Tbcb, Tbcc, Tbcd, Tbce, Tbp, TBPH, Tcs3, Tcs4, Tcs5, Tcs6, Tctp,
Tdg, Tdrd3, tea, tef, tefu, tej, temp, Ten-a, Tes, tex, TFAM, Tfb1, Tfb4, Tfb5, TfIIA-L, TfIIA-S, TfIIB, TfIIEalpha, TfIIEbeta, TfIIFalpha, TfIIFbeta, TfIIS, Tg, Tgi, tgo,
Tgs1, Tgt, TH1, THADA, tHMG2, tho2, thoc5, thoc6, thoc7, thr, ThrRS, Tif-IA, Tim10, Tim17b, Tim23, Tim8, Tim9a, timeout, tinc, Tip60, Tis11, tko, Tlk, Tm1, TM9SF2,
TM9SF3, TM9SF4, Tmem131, Tmem214, TMEM216, Tmem43, Tmep, Tmf, Tmhs, tmod, Tmtc1, Tmtc3, Tmx3, Tnks, Tnpo, Tnpo-SR, toc, tok, Tom40, Tom7, Tom70, Tomosyn, Top1, Top2, Top3alpha,
Top3beta, tor, TORIP, tos, tow, TP53INP, Tpc1, Tpi, TppII, Tpr2, Tpst, Tpt, tra, tra2, tral, TRAM, Trap1, Trax, trbd, trbl, trc, Trc8, Treh, trem, Trf,
Trf2, Trf4-1, trio, Trissin, Trl, Trm7-32, Trm7-34, Trmt112, Trmt6, Trmt61, tRNA:Ala-AGC-2-8, tRNA:Asp-GTC-1-4, tRNA:Gly-TCC-1-2, tRNA:His-GTG-1-2, tRNA:His-GTG-1-3, tRNA:Leu-TAA-2-1, tRNA:Pro-CGG-2-3, tRNA:Trp-CCA-2-2, tRNA:Trp-CCA-2-4, tRNA:Trp-CCA-2-6, tRNA:Tyr-GTA-1-7, tRNA:Tyr-GTA-1-8, tRNA:Val-CAC-1-1, Trp1, Trpgamma,
Trpm, TrpRS, TrpRS-m, trr, Trs20, Trs23, Trs31, trsn, trus, trx, Trx2, Trxr1, Ts, Tsc1, Tsen15, Tsen2, Tsen34, Tsen54, Tsf2, Tsp, Tsp26A, Tsp39D, Tsp42Ed, Tsp42Ee, Tsp42Ef,
Tsp86D, Tsp96F, Tsp97E, tsr, Tsr1, tsu, Ttc19, Ttc7, Ttd14, tth, Tti1, TTLL12, TTLL15, TTLL4A, TTLL4B, TTLL5, ttv, tty, tub, tud, Tudor-SN, tum, tun, Tusp, tut,
twe, tweek, twf, twin, twr, tws, twy, twz, Txl, tyf, TyrRS, TyrRS-m, tzn, U2A, U2af38, U2af50, U3-55K, U4-U6-60K, Uba1, Uba2, Uba3, Uba5, Ubc10, Ubc2, Ubc4,
Ubc6, Ubc7, UbcE2H, UbcE2M, Ube3a, Ube4A, Ube4B, Ubi-p63E, ubl, UBL3, Ubqn, Ubr1, Ubr3, Uch, Uch-L5, Uck, Ucp4A, udd, udt, Uev1A, Ufc1, Ufd1, Ufl1, Ufsp1, Ufsp2,
Ugalt, UGP, Ugt316A1, Ugt35D1, Ugt36A1, Uhg1, Uhg2, Uhg3, Uhg4, Uhg5, Ulp1, unc, Unc-115a, unc-119, unc-13, unc-5, Unc-76, Unc50, uncNacbeta, und, unk, Unr, Upf1, Upf2, upSET,
Uqcc1, UQCR-11, UQCR-14, UQCR-6.4, UQCR-C1, UQCR-C2, UQCR-Q, uri, Urm1, Urod, Use1, Usf, ush, usp, Usp1, Usp10, Usp12-46, Usp14, Usp15-31, Usp16-45, Usp2, Usp20-33, Usp30, Usp32, Usp39,
Usp47, Usp5, Usp7, Usp8, Utx, Uvrag, Uxs, Uxt, uzip, ValRS, ValRS-m, Vamp7, Vang, vap, Vap33, vari, vas, Vav, velo, Veneno, ver, vers, Vha100-1, Vha100-2, Vha13,
Vha14-1, Vha16-1, Vha16-5, Vha26, Vha36-1, Vha55, Vha68-1, Vha68-2, VhaAC39-1, VhaM9.7-a, VhaM9.7-b, VhaM9.7-c, VhaPPA1-1, VhaSFD, Vhl, viaf, vib, vig, vig2, vih, vimar, Vinc, vir, vis, vito,
vlc, Vlet, vls, Vml, vnc, Vps11, Vps13, Vps13B, Vps13D, Vps15, Vps16A, Vps16B, Vps2, Vps20, Vps24, Vps26, Vps28, Vps29, Vps33B, Vps35, Vps36, Vps37B, Vps39, Vps4, Vps45,
Vps51, Vps52, Vps53, Vps60, Vps8, vret, Vrp1, vsg, Vsp37A, Vta1, vtd, Vti1a, wac, wake, wap, wapl, WASp, waw, Wbp2, wcd, wcy, wda, wdb, wde, Wdfy2,
wdn, Wdr24, Wdr33, Wdr37, Wdr59, Wdr62, WDR79, Wdr81, Wdr82, Wdr92, wech, Wee1, wek, wfs1, wge, wgn, wkd, wls, wmd, Wnk, woc, wol, wrd, wrm1, wrm2,
WRNexo, Wsck, wts, wuho, wus, X11L, x16, Xbp1, Xe7, xit, XNP, Xpac, Xpc, Xpd, XRCC1, Xrcc2, yata, yem, Yeti, Yip1d1, yki, Ykt6, YL-1, YME1L, Yod1,
Ype, Ypel, yps, yrt, Ythdc1, Ythdf, ytr, z, ZAP3, ZC3H3, Zcchc7, zda, Zdhhc8, zetaCOP, Zfrp8, Zif, Zip102B, Zip48C, Zip71B, Zip88E, Zip99C, ZIPIC, Ziz, Zmynd8, ZnT35C,
ZnT49B, ZnT63C, ZnT77C, ZnT86D, zpg, Zpr1, zuc, Zw10, Zwilch, Zyx
